# arginyl-tRNA aminoacylation

Organism: Arabidopsis thaliana
Source: Gene Ontology annotations
Aspect: biological process
Evidence codes: IEA electronic annotation

The process of coupling arginine to arginyl-tRNA, catalyzed by arginyl-tRNA synthetase. The arginyl-tRNA synthetase is a class-I synthetase. The activated amino acid is transferred to the 2'-OH group of an alanine accetping tRNA. The 2'-O-aminoacyl-tRNA will ultimately migrate to the 3' position via transesterification.

Genes annotated directly (2):
- AT1G66530 (Arginyl-tRNA synthetase, class Ic): involved in, IEA
- emb1027 (Arginyl-tRNA synthetase, class Ic): involved in, IEA

Identifier: GO:0006420
Parent terms: is a tRNA aminoacylation for protein translation
